MP:0003172 abnormal lysosome physiology
Mus musculus, Enrichr library MGI Mammalian Phenotype 2017

Set type: genes associated with a phenotype

Genes (16):
- Arsb (arylsulfatase B)
- Atp13a2 (ATPase type 13A2)
- Bloc1s6 (biogenesis of lysosomal organelles complex-1, subunit 6, pallidin)
- Clcn7 (chloride channel, voltage-sensitive 7)
- Cryba1 (crystallin, beta A1)
- Galns (galactosamine (N-acetyl)-6-sulfatase)
- Gnptab (N-acetylglucosamine-1-phosphate transferase, alpha and beta subunits)
- Igf2r (insulin-like growth factor 2 receptor)
- Lyst (lysosomal trafficking regulator)
- Manba (mannosidase, beta A, lysosomal)
- Neu4 (sialidase 4)
- Npc1 (NPC intracellular cholesterol transporter 1)
- Slc29a3 (solute carrier family 29 (nucleoside transporters), member 3)
- Tmem127 (transmembrane protein 127)
- Tpp1 (tripeptidyl peptidase I)
- Zfyve26 (zinc finger, FYVE domain containing 26)
